Ras Signaling
Homo sapiens, Enrichr library Elsevier Pathway Collection

Set type: genes taking part in a curated pathway
Resource: http://www.transgene.ru/disease-pathways/

Genes (33):
- AKT1 (AKT serine/threonine kinase 1)
- ZDHHC9 (zDHHC palmitoyltransferase 9)
- SPHK1 (sphingosine kinase 1)
- PAK1 (p21 (RAC1) activated kinase 1)
- ABL1 (ABL proto-oncogene 1, non-receptor tyrosine kinase)
- PARD3 (par-3 family cell polarity regulator)
- CDC42 (cell division cycle 42)
- RCE1 (Ras converting CAAX endopeptidase 1)
- MAP3K1 (mitogen-activated protein kinase kinase kinase 1)
- RAF1 (Raf-1 proto-oncogene, serine/threonine kinase)
- TERT (telomerase reverse transcriptase)
- PLCE1 (phospholipase C epsilon 1)
- RALA (RAS like proto-oncogene A)
- RIN1 (Ras and Rab interactor 1)
- RALGPS1 (Ral GEF with PH domain and SH3 binding motif 1)
- MAPK1 (mitogen-activated protein kinase 1)
- PGGT1B (protein geranylgeranyltransferase type I subunit beta)
- RHOA (ras homolog family member A)
- BRAF (B-Raf proto-oncogene, serine/threonine kinase)
- CNKSR1 (connector enhancer of kinase suppressor of Ras 1)
- AFDN (afadin, adherens junction formation factor)
- TIAM1 (TIAM Rac1 associated GEF 1)
- PRKCZ (protein kinase C zeta)
- RASSF1 (Ras association domain family member 1)
- PDPK1 (3-phosphoinositide dependent protein kinase 1)
- RALBP1 (ralA binding protein 1)
- RALGDS (ral guanine nucleotide dissociation stimulator)
- MAP2K1 (mitogen-activated protein kinase kinase 1)
- MAP3K3 (mitogen-activated protein kinase kinase kinase 3)
- GOLGA7 (golgin A7)
- ITPR1 (inositol 1,4,5-trisphosphate receptor type 1)
- RAC1 (Rac family small GTPase 1)
- FNTA (farnesyltransferase, CAAX box, subunit alpha)
